Structure: presumptive endoderm
Species: Danio rerio
Database: Alliance of Genome Resources curated wild-type expression
Description: Presumptive structure fated to become endoderm. Determined by fate mapping.
Identifier: ZFA:0000416
Parent terms: is a presumptive structure
Aspect: zebrafish anatomy

Genes expressed here (15):
- ackr3a (atypical chemokine receptor 3a): (Gastrula:50%-epiboly, RNA in situ) PMID:31156639
- cxcr4a (C-X-C motif chemokine receptor 4a): (Gastrula:Shield, RNA in situ) PMID:18719251
- dact1 (dishevelled binding antagonist of beta catenin 1): (Gastrula:Shield, RNA in situ) PMID:15188426
- foxa2 (forkhead box A2): (Gastrula:Shield, RNA in situ) PMID:18787069; (Gastrula:Shield, RNA in situ) PMID:25233796; 5 more
- foxa3 (forkhead box A3): (Blastula:Dome, immunohistochemistry) PMID:9895329; (Gastrula:Shield, immunohistochemistry) PMID:9895329; 2 more
- gata5 (GATA binding protein 5): (Gastrula:Shield, RNA in situ) PMID:28887217; (Gastrula:Shield, RNA in situ) PMID:22039349; 7 more
- her5 (hairy-related 5): (Gastrula:Shield, RNA in situ) PMID:10887160
- irx3a (iroquois homeobox 3a): (Blastula:30%-epiboly, RNA in situ) PMID:21756893
- lmo4la (LIM domain only 4-like a): (Gastrula:Shield, RNA in situ) PMID:37510276
- mixl1 (Mix paired-like homeobox): (Blastula:30%-epiboly, RNA in situ) PMID:29180568; (Gastrula:50%-epiboly, RNA in situ) PMID:16246260; 10 more
- osr1 (odd-skipped related transcription factor 1): (Gastrula:Shield, RNA in situ) PMID:18787069
- pou5f3 (POU domain, class 5, transcription factor 3): (Gastrula:Shield, RNA in situ) PMID:29162723
- sebox (SEBOX homeobox): (Blastula:30%-epiboly, RNA in situ) PMID:19383152; (Blastula:30%-epiboly, RNA in situ) PMID:21756893; 1 more
- sox17 (SRY-box transcription factor 17): (Gastrula:50%-epiboly, RNA in situ) PMID:16672336; (Gastrula:Shield, RNA in situ) PMID:29162723; 16 more
- sox32 (SRY-box transcription factor 32): (Gastrula:50%-epiboly, RNA in situ) PMID:29275993; (Gastrula:50%-epiboly, RNA in situ) PMID:18291651; 30 more
